# TnrA + CodY – Leucine, Methionine, and Threonine iModulon

Organism: Bacillus subtilis 168
Source: iModulonDB, dataset nicolas
Method: independent component analysis of an RNA expression compendium
Expression variance explained: 3.63%

Member genes:
- S406 (new_1219686_1219848): 5'UTR of oppA
- oppA (BSU_11430): oligopeptide ABC transporter (binding protein) [Amino acid transport and metabolism]
- S407 (new_1221487_1221593): intergenic region
- mtnA (BSU_13550): 5-methylthioribose-1-phosphate isomerase [Amino acid transport and metabolism]
- mtnK (BSU_13560): 5-methylthioribose kinase [Nucleotide transport and metabolism]
- BSU_misc_RNA_20 (BSU__misc_RNA_20)
- mtnU (BSU_13570): omega-amidase [Function unknown]
- mtnE (BSU_13580): glutamine transaminase [Amino acid transport and metabolism]
- BSU_misc_RNA_21 (BSU__misc_RNA_21)
- ilvA (BSU_21770): threonine dehydratase [Amino acid transport and metabolism]
- S822 (new_2300697_2300761_c): intergenic region
- ilvD (BSU_21870): dihydroxy-acid dehydratase (2,3-dihydroxy-3-methylbutanoate, 2,3-dihydroxy-3-methylpentanoate) [Amino acid transport and metabolism]
- leuD (BSU_28250): 3-isopropylmalate dehydratase (small subunit) [Amino acid transport and metabolism]
- leuC (BSU_28260): 3-isopropylmalate dehydratase (large subunit) [Amino acid transport and metabolism]
- leuB (BSU_28270): 3-isopropylmalate dehydrogenase [Energy production and conversion]
- leuA (BSU_28280): 2-isopropylmalate synthase [Amino acid transport and metabolism]
- ilvC (BSU_28290): ketol-acid reductoisomerase (2,3-dihydroxy-3-methylbutanoate, 2-acetolactate) [Amino acid transport and metabolism]
- ilvH (BSU_28300): acetolactate synthase (small subunit) [Amino acid transport and metabolism]
- ilvB (BSU_28310): acetolactate synthase (large subunit) [Amino acid transport and metabolism]
- S1071 (new_2896973_2897093_c): intergenic region
- BSU_misc_RNA_45 (BSU__misc_RNA_45)
- S1072 (new_2897341_2897467_c): 5' of BSU_misc_RNA_45
- thrB (BSU_32240): homoserine kinase [Amino acid transport and metabolism]
- thrC (BSU_32250): threonine synthase [Amino acid transport and metabolism]
- hom (BSU_32260): homoserine dehydrogenase (NADPH) [Amino acid transport and metabolism]
- S1245 (new_3316130_3316211_c): 5'UTR of hom

Regulator: [TnrA  and  CodY  and  ThrR]  or  [TnrA  and  CodY  and  T-box  and  CcpA  and  SigA]
Function: Synthesis and salvage of leucine, methionine, threonine
Category: Amino Acids
Overlap with the known regulon: precision 42%, recall 100%
